microRNA set: calyx of Held (GO:0044305)
Species: Homo sapiens
Database: miEAA, GO Annotations indirect mature

microRNAs (76):
hsa-miR-519b-3p, hsa-miR-421, hsa-miR-519a-3p, hsa-miR-525-5p, hsa-miR-505-3p, hsa-miR-502-5p, hsa-miR-1304-3p, hsa-miR-548e-3p, hsa-miR-6070, hsa-miR-4507, hsa-miR-30a-5p, hsa-miR-6783-3p, hsa-miR-3940-5p, hsa-miR-519c-3p, hsa-miR-106a-5p, hsa-miR-3190-3p, hsa-miR-21-5p, hsa-miR-106b-5p, hsa-miR-581, hsa-miR-6736-3p, hsa-miR-4772-3p, hsa-miR-548ar-3p, hsa-miR-147a, hsa-miR-548f-3p, hsa-miR-30b-5p,
hsa-miR-19b-3p, hsa-miR-519d-3p, hsa-miR-4485-5p, hsa-miR-3148, hsa-miR-1281, hsa-miR-6787-3p, hsa-miR-548az-3p, hsa-miR-6833-5p, hsa-miR-4511, hsa-miR-3133, hsa-miR-6890-3p, hsa-miR-548t-5p, hsa-miR-30c-5p, hsa-miR-7159-5p, hsa-miR-660-3p, hsa-miR-375-3p, hsa-miR-6791-3p, hsa-miR-6124, hsa-miR-3065-5p, hsa-miR-4752, hsa-miR-6742-3p, hsa-miR-6758-5p, hsa-miR-4761-5p, hsa-miR-6818-5p, hsa-miR-527,
hsa-miR-548a-3p, hsa-miR-597-5p, hsa-miR-20a-5p, hsa-miR-20b-5p, hsa-miR-3609, hsa-miR-939-3p, hsa-miR-30e-5p, hsa-miR-4796-3p, hsa-miR-1343-3p, hsa-miR-30d-5p, hsa-miR-93-3p, hsa-miR-19a-3p, hsa-miR-6829-3p, hsa-miR-548az-5p, hsa-miR-548ah-5p, hsa-miR-6856-5p, hsa-miR-6852-5p, hsa-miR-520a-5p, hsa-miR-4272, hsa-miR-183-5p, hsa-miR-93-5p, hsa-miR-518a-5p, hsa-miR-5582-3p, hsa-miR-6839-3p, hsa-miR-526b-3p,
hsa-miR-17-5p
